cfa-miR-374a
Canis lupus familiaris, miRDB v6.0

Method: targets predicted by MirTarget, scored from 50 to 100; a score above 80 is most likely real

Predicted targets, score 80 to 90 (135):
- MYT1L (myelin transcription factor 1 like)
- RDH14 (retinol dehydrogenase 14)
- ARCN1 (archain 1)
- ODR4 (odr-4 GPCR localization factor homolog)
- SELENOP (selenoprotein P)
- RSPH3 (radial spoke head 3)
- HHIP (hedgehog interacting protein)
- RGS7BP (regulator of G protein signaling 7 binding protein)
- SMARCAD1 (SWI/SNF-related, matrix-associated actin-dependent regulator of chromatin, subfamily a, containing DEAD/H box 1)
- OTC (ornithine transcarbamylase)
- RINL (Ras and Rab interactor like)
- LRRC72 (leucine rich repeat containing 72)
- TINAG (tubulointerstitial nephritis antigen)
- CMKLR2 (chemerin chemokine-like receptor 2)
- POT1 (protection of telomeres 1)
- THUMPD2 (THUMP domain containing 2)
- BSDC1 (BSD domain containing 1)
- CSF2 (colony stimulating factor 2)
- VCAN (versican)
- PHF20 (PHD finger protein 20)
- UBIAD1 (UbiA prenyltransferase domain containing 1)
- OLFM3 (olfactomedin 3)
- PTGER4 (prostaglandin E receptor 4)
- APOBEC4 (apolipoprotein B mRNA editing enzyme catalytic polypeptide like 4)
- HUNK (hormonally up-regulated Neu-associated kinase)
- LPAR1 (lysophosphatidic acid receptor 1)
- ZER1 (zyg-11 related cell cycle regulator)
- HECTD4 (HECT domain E3 ubiquitin protein ligase 4)
- AGGF1 (angiogenic factor with G-patch and FHA domains 1)
- TMEM181 (transmembrane protein 181)
- GPR61 (G protein-coupled receptor 61)
- CA12 (carbonic anhydrase 12)
- SIKE1 (suppressor of IKBKE 1)
- DNAAF4 (dynein axonemal assembly factor 4)
- NDUFAF4 (NADH:ubiquinone oxidoreductase complex assembly factor 4)
- ANLN (anillin, actin binding protein)
- IFIT2 (interferon induced protein with tetratricopeptide repeats 2)
- BOLA3 (bolA family member 3)
- MZT1 (mitotic spindle organizing protein 1)
- LTBP2 (latent transforming growth factor beta binding protein 2)
- CLEC14A (C-type lectin domain containing 14A)
- SLC35D3 (solute carrier family 35 member D3)
- RNF38 (ring finger protein 38)
- G0S2 (G0/G1 switch 2)
- AP1S2 (adaptor related protein complex 1 subunit sigma 2)
- GIMD1 (GIMAP family P-loop NTPase domain containing 1)
- SRSF12 (serine and arginine rich splicing factor 12)
- ALG14 (ALG14 UDP-N-acetylglucosaminyltransferase subunit)
- SLC9D1 (solute carrier family 9 member D1)
- DNAAF5 (dynein axonemal assembly factor 5)
- RPS6KA6 (ribosomal protein S6 kinase A6)
- GADL1 (glutamate decarboxylase like 1)
- VAMP4 (vesicle associated membrane protein 4)
- FCRL1 (Fc receptor like 1)
- HECTD1 (HECT domain E3 ubiquitin protein ligase 1)
- TFEC (transcription factor EC)
- LRRN1 (leucine rich repeat neuronal 1)
- SNX18 (sorting nexin 18)
- GCC2 (GRIP and coiled-coil domain containing 2)
- PPP2R5C (protein phosphatase 2 regulatory subunit B'gamma)
- TMEM245 (transmembrane protein 245)
- NCK1 (NCK adaptor protein 1)
- ADAM23 (ADAM metallopeptidase domain 23)
- STIM2 (stromal interaction molecule 2)
- LTV1 (LTV1 ribosome biogenesis factor)
- TMED5 (transmembrane p24 trafficking protein 5)
- RAI14 (retinoic acid induced 14)
- ZBTB8A (zinc finger and BTB domain containing 8A)
- ELMOD2 (ELMO domain containing 2)
- MLX (MAX dimerization protein MLX)
- GBP5 (guanylate binding protein 5)
- CDS1 (CDP-diacylglycerol synthase 1)
- ZDHHC5 (zDHHC palmitoyltransferase 5)
- IKZF2 (IKAROS family zinc finger 2)
- HERC2 (HECT and RLD domain containing E3 ubiquitin protein ligase 2)
- PAPPA2 (pappalysin 2)
- DYNLT3 (dynein light chain Tctex-type 3)
- PPP6R1 (protein phosphatase 6 regulatory subunit 1)
- NEDD4L (NEDD4 like E3 ubiquitin protein ligase)
- WDCP (WD repeat and coiled coil containing)
- CPNE8 (copine 8)
- RFK (riboflavin kinase)
- RAD21L1 (RAD21 cohesin complex component like 1)
- PLD5 (phospholipase D family member 5)
- KCNH7 (potassium voltage-gated channel subfamily H member 7)
- YME1L1 (YME1 like 1 ATPase)
- ZBTB35 (zinc finger and BTB domain containing 35)
- PPM1D (protein phosphatase, Mg2+/Mn2+ dependent 1D)
- STRA8 (stimulated by retinoic acid 8)
- GPR137B (G protein-coupled receptor 137B)
- ARFGEF3 (ARFGEF family member 3)
- CLIC2 (chloride intracellular channel 2)
- CAMSAP2 (calmodulin regulated spectrin associated protein family member 2)
- IQSEC2 (IQ motif and Sec7 domain ArfGEF 2)
- PSMC3IP (PSMC3 interacting protein)
- SCLT1 (sodium channel and clathrin linker 1)
- TRAK2 (trafficking kinesin protein 2)
- HPS6 (HPS6 biogenesis of lysosomal organelles complex 2 subunit 3)
- TRAPPC6B (trafficking protein particle complex subunit 6B)
- ABR (ABR activator of RhoGEF and GTPase)
- NEO1 (neogenin 1)
- ASPN (asporin)
- EIF2S2 (eukaryotic translation initiation factor 2 subunit beta)
- GPR22 (G protein-coupled receptor 22)
- LIN54 (lin-54 DREAM MuvB core complex component)
- FAM222B (family with sequence similarity 222 member B)
- VEGFC (vascular endothelial growth factor C)
- CAPZA2 (capping actin protein of muscle Z-line subunit alpha 2)
- C5H11orf87 (chromosome 5 C11orf87 homolog)
- RBM27 (RNA binding motif protein 27)
- HOXA11 (homeobox A11)
- CLOCK (clock circadian regulator)
- GCNT1 (glucosaminyl (N-acetyl) transferase 1)
- LOC102151268 (keratin-associated protein 1-3-like)
- RAD21 (RAD21 cohesin complex component)
- CNOT6L (CCR4-NOT transcription complex subunit 6 like)
- RICTOR (RPTOR independent companion of MTOR complex 2)
- ASCL1 (achaete-scute family bHLH transcription factor 1)
- TSC22D2 (TSC22 domain family member 2)
- DUSP6 (dual specificity phosphatase 6)
- NEUROD2 (neuronal differentiation 2)
- ASB5 (ankyrin repeat and SOCS box containing 5)
- MAP4K3 (mitogen-activated protein kinase kinase kinase kinase 3)
- HOMER1 (homer scaffold protein 1)
- DENND4A (DENN domain containing 4A)
- SNCA (synuclein alpha)
- SLCO1C1 (solute carrier organic anion transporter family member 1C1)
- COL28A1 (collagen type XXVIII alpha 1 chain)
- PEAK1 (pseudopodium enriched atypical kinase 1)
- PELI1 (pellino E3 ubiquitin protein ligase 1)
- ONECUT2 (one cut homeobox 2)
- SC5D (sterol-C5-desaturase)
- PLPP3 (phospholipid phosphatase 3)
- LTBP1 (latent transforming growth factor beta binding protein 1)
- PAQR5 (progestin and adipoQ receptor family member 5)

Predicted targets, score 90 to 100 (68):
AHI1, ARL15, ATAD2, ATXN1, C21H11orf58, CADM2, CCL2, CCND2, CEBPB, CEP70, CHSY3, CRIM1, CYP26A1, DCAF1, FAF2, FNIP1, GNB2, GOLGA1, HAPLN1, HR, IFIT5, ITPRID2, KAT6A, KCTD19, KIF18B,
KLHL29, LCA5, LOC100856533, MAPK6, MAPK7, MBLAC2, MMP14, MTMR10, NBEAL1, NCAM2, NEUROG2, NHLRC2, NKX2-2, PARP8, PDE10A, PDE4B, PDE7B, PDGFD, PITX2, PPP1R2, PPTC7, PRDM11, PRR16, PTAR1, PURA,
PWWP3B, RELCH, RSF1, SLC25A16, SRSF7, STMN2, TACC1, TAF1A, TAF4B, TAF5L, TBC1D23, TCIM, TMEM108, TMEM267, TRIM23, TSPOAP1, TTLL7, UQCC6

Transcript models since retired from RefSeq, score 80 or more (340):
XM_003431530, XM_003433475, XM_003434578, XM_003435650, XM_003639101, XM_003639207, XM_005615368, XM_005615369, XM_005615370, XM_005615440, XM_005615452, XM_005615501, XM_005615565, XM_005615566, XM_005615843, XM_005615963, XM_005616180, XM_005616182, XM_005616183, XM_005617273, XM_005617274, XM_005617398, XM_005617584, XM_005618146, XM_005618147,
XM_005618202, XM_005618203, XM_005618291, XM_005618292, XM_005618293, XM_005618294, XM_005618295, XM_005618605, XM_005618606, XM_005618607, XM_005618608, XM_005618609, XM_005618610, XM_005618648, XM_005618655, XM_005618657, XM_005618848, XM_005619226, XM_005619812, XM_005619813, XM_005620092, XM_005620827, XM_005620829, XM_005621021, XM_005621399,
XM_005621401, XM_005621402, XM_005621403, XM_005621404, XM_005622270, XM_005622271, XM_005622377, XM_005622378, XM_005622428, XM_005622452, XM_005622524, XM_005623820, XM_005623821, XM_005624444, XM_005624445, XM_005624446, XM_005624447, XM_005624448, XM_005624519, XM_005624721, XM_005624722, XM_005624723, XM_005624991, XM_005625370, XM_005625371,
XM_005625596, XM_005625653, XM_005625971, XM_005626371, XM_005626372, XM_005626399, XM_005626436, XM_005626810, XM_005626811, XM_005626812, XM_005626815, XM_005626816, XM_005626917, XM_005627034, XM_005627035, XM_005627037, XM_005627039, XM_005627560, XM_005627562, XM_005627906, XM_005628438, XM_005628749, XM_005628750, XM_005628752, XM_005628756,
XM_005628785, XM_005629150, XM_005629197, XM_005629198, XM_005629199, XM_005629807, XM_005629808, XM_005630010, XM_005630066, XM_005630085, XM_005630088, XM_005630179, XM_005630319, XM_005630320, XM_005630329, XM_005630373, XM_005630374, XM_005631045, XM_005631308, XM_005631802, XM_005631935, XM_005632434, XM_005632436, XM_005633267, XM_005633317,
XM_005633832, XM_005633833, XM_005633834, XM_005633835, XM_005633836, XM_005634132, XM_005634437, XM_005634439, XM_005634440, XM_005634442, XM_005634469, XM_005635382, XM_005635768, XM_005637994, XM_005638474, XM_005638644, XM_005638646, XM_005638648, XM_005638649, XM_005638651, XM_005638652, XM_005638653, XM_005638780, XM_005638782, XM_005638783,
XM_005638785, XM_005639186, XM_005639187, XM_005639199, XM_005639835, XM_005639837, XM_005639913, XM_005640411, XM_005640579, XM_005640615, XM_005641551, XM_005641552, XM_005641628, XM_005641629, XM_005641706, XM_005641707, XM_005641708, XM_005642112, XM_014106272, XM_014106525, XM_014106725, XM_014106875, XM_014107331, XM_014107332, XM_014107333,
XM_014107580, XM_014108939, XM_014108971, XM_014109014, XM_014109029, XM_014109376, XM_014109378, XM_014109410, XM_014109411, XM_014109570, XM_014109760, XM_014109789, XM_014109790, XM_014109791, XM_014109817, XM_014109889, XM_014110006, XM_014110007, XM_014110156, XM_014110563, XM_014110564, XM_014110566, XM_014110567, XM_014110761, XM_014110762,
XM_014110764, XM_014110785, XM_014110787, XM_014110788, XM_014110839, XM_014110950, XM_014110951, XM_014111087, XM_014111089, XM_014111090, XM_014111091, XM_014111561, XM_014111706, XM_014111759, XM_014111790, XM_014111917, XM_014112029, XM_014112235, XM_014112237, XM_014112238, XM_014112239, XM_014112283, XM_014112347, XM_014112633, XM_014112634,
XM_014112648, XM_014112827, XM_014113089, XM_014113090, XM_014113091, XM_014113092, XM_014113096, XM_014113099, XM_014113104, XM_014113105, XM_014113107, XM_014113109, XM_014113112, XM_014113124, XM_014113126, XM_014113128, XM_014113159, XM_014113234, XM_014113358, XM_014113620, XM_014113704, XM_014114098, XM_014114099, XM_014114100, XM_014114535,
XM_014114536, XM_014114759, XM_014114816, XM_014115017, XM_014115049, XM_014115131, XM_014115449, XM_014115660, XM_014115661, XM_014116364, XM_014116677, XM_014116678, XM_014116679, XM_014116680, XM_014116693, XM_014116696, XM_014116825, XM_014116826, XM_014116827, XM_014117069, XM_014117463, XM_014117467, XM_014117474, XM_014117509, XM_014117512,
XM_014117517, XM_014117696, XM_014117861, XM_014117997, XM_014118027, XM_014118028, XM_014118142, XM_014118809, XM_014118810, XM_014118812, XM_014119153, XM_014119761, XM_014119766, XM_014119980, XM_014120280, XM_014120281, XM_014120352, XM_014120355, XM_014120356, XM_014120357, XM_014120358, XM_014120359, XM_014120360, XM_014120361, XM_014120438,
XM_014120439, XM_014120488, XM_014120490, XM_014121470, XM_014121499, XM_014121500, XM_014121566, XM_014121567, XM_014122143, XM_531667, XM_532621, XM_532888, XM_533443, XM_533554, XM_535503, XM_535771, XM_536248, XM_536371, XM_536559, XM_538426, XM_543050, XM_543764, XM_544207, XM_544680, XM_546261,
XM_546374, XM_547086, XM_547295, XM_549199, XM_843419, XM_843457, XM_844788, XM_845071, XM_846157, XM_847774, XM_848169, XM_849368, XM_855849, XM_859220, XM_863178
